Gene set: ATOH7
Species: Homo sapiens
Database: Harmonizome dataset Pathway Commons Protein-Protein Interactions
Description: atonal homolog 7 (Drosophila). This intronless gene encodes a member of the basic helix-loop-helix family of transcription factors, with similarity to Drosophila atonal gene that controls photoreceptor development. Studies in mice suggest that this gene plays a central role in retinal ganglion cell and optic nerve formation. Mutations in this gene are associated with nonsyndromic congenital retinal nonattachment. [provided by RefSeq, Dec 2011] (NCBI Entrez Gene Database, 220202)
Link: http://www.ncbi.nlm.nih.gov/gene/220202
Set type: interacting protein
Association: protein-protein associations from low-throughput or high-throughput protein-protein interaction data
Measurement: association by data aggregation

Genes (1):
- NRF1 (nuclear respiratory factor 1)
